truncation
Homo sapiens, Harmonizome dataset Phosphosite Textmining Biological Term Annotations

Set type: biological term
Association: protein-biological term associations by occurrence of biological term in abstracts of publications describing phosphosite on protein
Measurement: association by text-mining

Genes (111):
ACACA, ACTN4, AGTR1, AKT1, AQP2, ATP2B4, BAIAP2, BCL2L11, BRCA1, CACNA1C, CACNB2, CACYBP, CAMK2A, CAMKK1, CASR, CD3G, CD4, CD6, CDK1, CDK2, CDK5R1, CHEK1, CHEK2, COL1A1, CPT1A,
CRK, CRYAA, CRYAB, CSF2RB, CTNNB1, CTTN, CXCR2, CXCR4, DMTN, DNMT1, DPYSL2, DRD1, EGFR, EPOR, F2R, FCGR2A, FXYD1, GCH1, GJA1, GORASP1, GP1BA, GRIA1, GRIA2, GRIA3, GRIK2,
GRIN1, GRIN2A, GRIN2B, GUCY2C, H2AX, HSPB1, HTR3A, ICAM3, INPP5D, LPXN, MAPK1, MAPK3, MAPT, MCM2, MIP, MPL, MUC1, NCOA3, NF2, NHERF1, NPY1R, OPRD1, OPRM1, P2RY4, PAH,
PDCL, PDE11A, PDE4A, PDGFRB, PGAP3, PHKB, PIK3R1, PIN1, PKLR, PKMYT1, PPP1R2, PRKAA2, PRKCQ, PRKCZ, PSIP1, PTK2, PTPRG, RAF1, RHO, RPS6KA4, RUNX2, SCNN1B, SCNN1G, SLC6A4, SNCA,
SSTR5, STAR, STIM1, STK11, TARDBP, TRPV1, VAV1, VIL1, VIM, VIPR1, WASL
